# Supratentorial Embryonal Tumor, Not Otherwise Specified

Organism: Homo sapiens
Source: Enrichr library DisGeNET
Set type: genes associated with a disease
Resource: https://www.disgenet.org

Genes (13):
- CASP8 (caspase 8)
- TP53 (tumor protein p53)
- MPRIP (myosin phosphatase Rho interacting protein)
- CDKN2A (cyclin dependent kinase inhibitor 2A)
- DYNLL1 (dynein light chain LC8-type 1)
- EGFR (epidermal growth factor receptor)
- BCR (BCR activator of RhoGEF and GTPase)
- DLC1 (DLC1 Rho GTPase activating protein)
- SST (somatostatin)
- DLEC1 (DLEC1 cilia and flagella associated protein)
- ASCL1 (achaete-scute family bHLH transcription factor 1)
- RASSF1 (Ras association domain family member 1)
- DNAJC15 (DnaJ heat shock protein family (Hsp40) member C15)
